1-alkenylglycerophosphoethanolamine O-acyltransferase activity
Xenopus tropicalis, Gene Ontology annotations

Catalysis of the reaction: 1-alkenylglycerophosphoethanolamine + acyl-CoA = 1-alkenyl-2-acyl-glycerophosphoethanolamine + CoA.

Identifier: GO:0047166
Parent terms: is a acyltransferase activity, transferring groups other than amino-acyl groups
Aspect: molecular function
Evidence codes: IEA electronic annotation

Genes annotated directly (1):
- lpcat4 (lysophosphatidylcholine acyltransferase 4): enables, IEA
